positive regulation of cytokine production
Bos taurus, Gene Ontology annotations

Any process that activates or increases the frequency, rate or extent of production of a cytokine.

Identifier: GO:0001819
Synonyms: up regulation of cytokine production; up-regulation of cytokine production; upregulation of cytokine production
Parent terms: is a regulation of cytokine production; is a positive regulation of gene expression; is a positive regulation of multicellular organismal process
Regulates: positively regulates cytokine production
Child terms with annotated genes: positive regulation of cytokine production involved in immune response (34); positive regulation of vascular endothelial growth factor production (16); positive regulation of type I interferon production (51); positive regulation of chemokine production (31); positive regulation of granulocyte macrophage colony-stimulating factor production (5); positive regulation of type II interferon production (31); positive regulation of interleukin-1 production (34); positive regulation of interleukin-10 production (20); positive regulation of interleukin-12 production (14); positive regulation of interleukin-13 production (5); positive regulation of interleukin-15 production (1); positive regulation of interleukin-17 production (11); positive regulation of interleukin-18 production (1); positive regulation of interleukin-2 production (15); positive regulation of interleukin-23 production (4); positive regulation of interleukin-4 production (10); positive regulation of interleukin-5 production (3); positive regulation of interleukin-6 production (45); positive regulation of interleukin-8 production (33); positive regulation of transforming growth factor beta production (3); positive regulation of cytokine production involved in inflammatory response (14); positive regulation of glial cell-derived neurotrophic factor production (2); positive regulation of macrophage colony-stimulating factor production (1); positive regulation of tumor necrosis factor superfamily cytokine production (43); positive regulation of endothelin production (1)
Aspect: biological process
Evidence codes: IBA biological aspect of ancestor; IEA electronic annotation; ISS sequence or structural similarity

Genes annotated directly (6):
- CD14 (CD14 molecule): involved in, IEA; IBA
- IL15 (interleukin 15): involved in, IBA
- IL21 (interleukin 21): involved in, IBA; IEA
- LURAP1 (leucine rich adaptor protein 1): involved in, IBA; IEA
- S100A13 (S100 calcium binding protein A13): involved in, ISS; IEA
- TNFSF4 (TNF superfamily member 4): involved in, IBA

Genes annotated directly: involved in, IEA (25):
- ADRA2A (adrenoceptor alpha 2A)
- AGPAT2 (1-acylglycerol-3-phosphate O-acyltransferase 2)
- C1QTNF3 (C1q and TNF related 3)
- CARD9 (caspase recruitment domain family member 9)
- CASP1 (caspase 1)
- CCDC88B (coiled-coil domain containing 88B)
- CD276 (CD276 molecule)
- CLEC4E (C-type lectin domain family 4 member E)
- EIF2AK2 (eukaryotic translation initiation factor 2 alpha kinase 2)
- EREG (epiregulin)
- FADD (Fas associated via death domain)
- GLMN (glomulin, FKBP associated protein)
- HHLA2 (HHLA2 member of B7 family)
- HSPD1 (heat shock protein family D (Hsp60) member 1)
- HTR2B (5-hydroxytryptamine receptor 2B)
- IFNG (interferon gamma)
- IL1A (interleukin 1 alpha)
- IL26 (interleukin 26)
- IRAK3 (interleukin 1 receptor associated kinase 3)
- NFAM1 (NFAT activating protein with ITAM motif 1)
- NOD1 (nucleotide binding oligomerization domain containing 1)
- RIPK2 (receptor interacting serine/threonine kinase 2)
- TLR9 (toll like receptor 9)
- TMIGD2 (transmembrane and immunoglobulin domain containing 2)
- TXK (TXK tyrosine kinase)

Genes annotated directly: involved in, IEA; ISS (4):
- ARFGAP2 (ADP ribosylation factor GTPase activating protein 2)
- IL10 (interleukin 10)
- SCAMP5 (secretory carrier membrane protein 5)
- STING1 (stimulator of interferon response cGAMP interactor 1)

Genes annotated directly: involved in, ISS (4):
CLEC6A, SOD1, PLA2R1, BATF

Further genes annotated to more specific terms (204):
RIGI, GSK3B, FZD5, CEBPG, TLR6, CD81, CCL3, PTPN22, SEMA7A, TICAM2, SERPINF2, IL12B, IL4, DENND1B, MAPK11, DDIT3, IL13, CD36, CYP1B1, POU2AF1, G3X886, CSF1R, PANX2, THBS1, SPHK2,
POLR3F, CD244, FCGR2A, ELANE, HMGB2, RIPK1, ISG15, CYRIB, GDF2, POLR3A, AGER, IRF7, DHX36, IFIH1, CEBPB, F2RL1, IRF3, RAB1A, MAPK13, PANX1, C1QTNF4, LEP, CD74, ANXA1, TRIM16,
TRIM6, ALOX15B, ADAM17, SORL1, EGR1, P2RX7, DRD2, TLR3, CSF2, FCGR2B, RBM47, LACC1, ARHGEF2, BSG, IRAK1, SCRIB, NR4A3, CXCL17, CHIA, PHB1, IL17A, TRIM56, GATA4, CHI3L1, SIRT1,
UAP1, STAT3, PYCARD, TRAF6, TLR8, DHX9, DUOX1, TIGIT, GAPDH, POLR3C, IL6R, PLCG2, DDX21, LBP, IL18R1, TBX21, TLR4, IL23R, SULF1, IRF1, INAVA, IL2, FERMT1, F2R, TBK1,
CD34, PTPRC, AKIRIN2, TRAF2, CD226, NOD2, CHUK, CARD11, G3BP1, GSDMD, SYK, LAPTM5, NMB, STOML2, HYAL2, NLRC4, HPSE, JAK2, HIF1A, IL12RB2, IL6, TWIST1, WNT5A, CGAS, TIRAP,
EIF2AK3, CLNK, KIT, EPHB2, CD200, GARIN5A, ADAM10, POLR3D, USP50, TNFRSF8, TICAM1, LY9, SPTBN1, HSPB1, AIRE, IRF4, CLEC7A, IL17REL, TLR7, NLRP3, SETD2, MEFV, IL12A, MIR324, CCBE1,
RAB7B, IL33R, TRIM15, CD274, IL17RC, IL1B, ZNF580, RSAD2, IL18, PRKD2, PQBP1, HSP90AA1, IRF5, TGFB1, PBLD, ZP3, TRIM65, NLRP1, IL23A, CD40LG, C5, NOS2, TMED10, NR1H4, GATA3,
HMGB1, NMBR, IKBKE, APOA2, RELA, MAVS, ADIPOQ, CYBA, CD28, DHX58, STAT5B, IL17RE, LY96, MYD88, PANX3, SULF2, C3, FCER1G, IL1RAP, TRAF3IP3, BRCA1, STAT5A, IL17RA, MMP12, CD6,
SELENOK, MMP8, IL12RB1, TRIM28
